GO term: negative regulation of glial cell proliferation
Species: Mus musculus
Database: Gene Ontology annotations
Description: Any process that stops or decreases the rate or extent of glial cell proliferation.
Identifier: GO:0060253
Parent terms: is a negative regulation of cell population proliferation; is a negative regulation of gliogenesis; is a regulation of glial cell proliferation
Regulates: negatively regulates glial cell proliferation
Child terms with annotated genes: negative regulation of Schwann cell proliferation (7)
Aspect: biological process
Evidence codes: IDA direct assay; IEA electronic annotation; IMP mutant phenotype; ISO sequence orthology

Genes annotated directly (7):
- Dicer1 (dicer 1, ribonuclease type III): acts upstream of or within, IMP PMID:20805985
- Hes1 (hes family bHLH transcription factor 1): involved in, IDA PMID:12666205
- Idh2 (isocitrate dehydrogenase 2 (NADP+), mitochondrial): involved in, ISO; IEA
- Negr1 (neuronal growth regulator 1): involved in, ISO; IEA
- Notch1 (notch 1): involved in, IDA PMID:12666205
- Sox11 (SRY (sex determining region Y)-box 11): involved in, IMP PMID:19808959; IEA; ISO
- Tspo (translocator protein): involved in, ISO; IEA

Genes annotated directly: involved in, ISO (9):
Abcc8, Adcyap1, Cdkn2b, Cysltr2, Mfn2, Ntm, Opcml, Ptn, Tert

Further genes annotated to more specific terms (6):
Ascl2, Cers2, Fas, Rnf10, Ski, Sox10
